Organism: Homo sapiens
Source: Orphanet rare diseases and associated genes

Associated genes (3):
- CFHR1 (complement factor H related 1): disease-causing germline mutation(s), PMID:23728178
- CFH (complement factor H): disease-causing germline mutation(s), PMID:22388616 PMID:20301598
- CFHR5 (complement factor H related 5): disease-causing germline mutation(s), PMID:21566112

Disease: Dense deposit disease
A histological subtype of C3 glomerulopathy characterized by C3 deposition in renal tissue in the absence or near-absence of immunoglobulin deposits, in a patient with the classic clinical features of glomerulonephritis and electron microscopic findings of highly electron-dense intra-membranous, osmiophilic deposits.
Identifier: ORPHA:93571
Parent terms: is a C3 glomerulopathy
